Gene set: RNA polymerase II core promoter sequence-specific DNA binding (GO:0000979)
Species: Caenorhabditis elegans
Database: WormEnrichr library Coexpression Predicted GO Molecular Function 2018
Set type: genes predicted for the term from their co-expression with genes already linked to it

Genes (173):
aak-1, aap-1, air-1, aldo-2, alg-2, alx-1, ani-3, aph-1, atg-4.1, bath-41, bath-42, C01G5.5, C47E12.2, C55B6.1, cas-1, ccf-1, cdk-1, cdk-12, cdk-9, ced-4, cit-1.1, cit-1.2, clp-4, clr-1, cnt-1,
cpna-3, cpt-3, crn-2, crn-4, cul-2, cup-5, cyb-1, cyb-2.2, cyp-35B1, cyp-35B3, cyy-1, daz-1, dcap-2, drap-1, dut-1, dvc-1, edc-3, emc-5, F01G4.6, F13H10.3, F35G2.1, F40B5.2, F56D2.5, fbxl-2, fem-2,
flad-1, flh-1, fog-1, gei-17, gen-1, gfi-3, gld-3, gna-2, gpa-16, gphr-1, gsk-3, hda-1, ify-1, imp-1, ipla-2, jmjd-3.3, lag-1, lem-3, let-413, let-70, let-92, lin-29, lin-45, lov-1, mek-1,
mel-26, mes-1, mex-5, mex-6, mom-2, myrf-2, nfyc-1, nipi-3, npp-19, ntl-4, ostb-1, otub-2, paa-1, pafo-1, pak-2, panl-3, par-6, parg-2, patr-1, pbs-1, pbs-2, pfd-3, pfn-1, pie-1, piki-1,
plpp-1.1, pos-1, pptr-2, pri-2, puf-6, puf-7, R05D3.8, rab-10, rab-33, rab-7, rbg-1, rhi-1, ribo-1, rme-4, rme-6, rnf-5, rpb-2, rpn-13, rpt-1, rrf-2, rsa-1, samp-1, sap-49, sax-1, scrm-1,
sec-3, sel-10, sel-8, skn-1, sli-1, sms-1, sna-1, sor-1, spd-2, spn-4, spsb-2, sqst-1, sqv-7, ssup-72, stau-1, stt-3, swd-2.2, szy-5, tat-1, tba-1, tbb-6, tbg-1, tlk-1, trpp-1, tut-2,
ubc-20, unc-108, unc-132, unc-51, vhp-1, vps-41, W02F12.4, wdr-4, wip-1, wnk-1, Y51A2D.8, Y60A3A.16, yap-1, zen-4, zer-1, zfp-2, zhit-1, zip-9, zipt-11, zipt-3, ZK524.4, ZK686.3, ztf-3
